# mmu-miR-7038-5p

Organism: Mus musculus
Source: DIANA-TarBase v9

Targets supported by HITS-CLIP (7):
C1qbp, Fez2, Pfkp, Rnf220, Sdc1, Slc2a9, Ubtf
